oligosaccharide catabolic process
Sus scrofa, Gene Ontology annotations

The chemical reactions and pathways resulting in the breakdown of oligosaccharides, molecules with between two and (about) 20 monosaccharide residues connected by glycosidic linkages.

Identifier: GO:0009313
Synonyms: oligosaccharide breakdown; oligosaccharide catabolism; oligosaccharide degradation
Parent terms: is a oligosaccharide metabolic process; is a carbohydrate catabolic process
Child terms with annotated genes: disaccharide catabolic process (4)
Aspect: biological process
Evidence codes: IBA biological aspect of ancestor; IEA electronic annotation; ISS sequence or structural similarity

Genes annotated directly (7):
- CTBS (chitobiase): involved in, IBA
- MAN2B2 (mannosidase alpha class 2B member 2): involved in, IEA
- MAN2C1 (mannosidase alpha class 2C member 1): involved in, IBA
- NEU1 (neuraminidase 1): involved in, IEA; ISS; IBA
- NEU2 (neuraminidase 2): involved in, IBA; IEA
- NEU3 (neuraminidase 3): involved in, IBA; IEA
- NEU4 (neuraminidase 4): involved in, IBA; IEA

Further genes annotated to more specific terms (4):
- LOC100625807 (lactase/phlorizin hydrolase)
- LOC100625897 (lactase/phlorizin hydrolase)
- MGAM (maltase-glucoamylase)
- TREH (trehalase)
